Organism: Homo sapiens
Source: Alliance of Genome Resources disease annotations
Evidence codes: IAGP association of genotype and phenotype; IDA direct assay; IEA electronic annotation; IEP expression pattern

Associated genes (18):
- NEUROD1 (neuronal differentiation 1): implicated, IAGP PMID:15277395
- LEP (leptin): implicated via orthology, IEA based on Lep (Rno)
- SLC27A1 (solute carrier family 27 member 1): marker via orthology, IEA based on Slc27a1 (Rno)
- HSPD1 (heat shock protein family D (Hsp60) member 1): implicated, IDA PMID:11591125
- PON1 (paraoxonase 1): implicated, IAGP PMID:11889198
- CCL5 (C-C motif chemokine ligand 5): marker, IEP PMID:16306328
- LEPR (leptin receptor): implicated via orthology, IEA based on Lepr (Rno)
- WFS1 (wolframin ER transmembrane glycoprotein): implicated via orthology, IEA based on Wfs1 (Rno)
- PRDX3 (peroxiredoxin 3): marker via orthology, IEA based on Prdx3 (Rno)
- APOC3 (apolipoprotein C3): implicated, IAGP PMID:11959336
- HLA-DQA1 (major histocompatibility complex, class II, DQ alpha 1): implicated, IAGP PMID:15602651
- PLEKHS1 (pleckstrin homology domain containing S1): marker via orthology, IEA based on Plekhs1 (Rno)
- COQ2 (coenzyme Q2, polyprenyltransferase): marker via orthology, IEA based on Coq2 (Rno)
- HNF1A (HNF1 homeobox A): implicated, IAGP PMID:15277395
- NEUROG3 (neurogenin 3): implicated, IAGP PMID:15277395
- PLAC8 (placenta associated 8): marker via orthology, IEA based on Plac8 (Rno)
- PAX6 (paired box 6): implicated, IAGP PMID:19034419
- ADIPOR2 (adiponectin receptor 2): marker via orthology, IEA based on Adipor2 (Rno)

Disease: glucose intolerance
A pathological state in which BLOOD GLUCOSE level is less than approximately 140 mg/100 ml of PLASMA at fasting, and above approximately 200 mg/100 ml plasma at 30-, 60-, or 90-minute during a GLUCOSE TOLERANCE TEST. This condition is seen frequently in DIABETES MELLITUS, but also occurs with other diseases and MALNUTRITION.
Identifier: DOID:10603
Synonyms: glucose intolerances; glucose malabsorption; impaired glucose tolerance; impaired glucose tolerances; malabsorption of glucose
Parent terms: is a hyperglycemia
